Organism: Danio rerio
Source: Gene Ontology annotations
Aspect: molecular function
Evidence codes: ISS sequence or structural similarity

Genes annotated directly (1):
- mppe1 (metallophosphoesterase 1): enables, ISS

GO term: GPI-mannose ethanolamine phosphate phosphodiesterase activity
A phosphoric diester hydrolase activity that removes the ethanolamine phosphate from mannose 2 of a GPI anchor.
Identifier: GO:0062050
Parent terms: is a phosphoric diester hydrolase activity
